Organism: Mus musculus
Source: TransmiR v3, ChIP-seq

Level 1: binding at a predicted promoter (59):
mmu-mir-5627 mmu-mir-3083b mmu-mir-7658 mmu-mir-713 mmu-mir-6236 mmu-mir-23b mmu-mir-12188 mmu-mir-2861 mmu-mir-3960 mmu-mir-5104b mmu-mir-6903 mmu-mir-6926 mmu-mir-6924 mmu-mir-505 mmu-mir-12191 mmu-mir-760 mmu-mir-12192 mmu-mir-6546 mmu-mir-12187 mmu-mir-12206 mmu-mir-7088 mmu-mir-702 mmu-mir-7055 mmu-mir-5119 mmu-mir-5615-1
mmu-mir-8115 mmu-mir-1945 mmu-mir-7065 mmu-mir-1956 mmu-mir-5136 mmu-mir-7091 mmu-mir-12197 mmu-mir-350 mmu-mir-144 mmu-mir-1946b mmu-mir-8111 mmu-mir-12193 mmu-mir-8105 mmu-mir-146b mmu-mir-138-2 mmu-mir-451a mmu-mir-27b mmu-mir-339 mmu-mir-8107 mmu-mir-5103 mmu-mir-5620 mmu-mir-1970b mmu-mir-6930 mmu-mir-12185 mmu-mir-187
mmu-mir-12202 mmu-mir-12201 mmu-mir-688 mmu-mir-695 mmu-mir-24-1 mmu-mir-101c mmu-mir-6939 mmu-mir-497b mmu-mir-7671

Level 2: binding at a promoter supported by high-throughput data (217):
mmu-mir-6943, mmu-mir-5107, mmu-mir-5113, mmu-mir-1982, mmu-mir-1929, mmu-mir-1938, mmu-mir-5133, mmu-mir-6913, mmu-mir-877, mmu-mir-707, mmu-mir-7073, mmu-mir-1894, mmu-mir-6959, mmu-mir-128-1, mmu-mir-6965, mmu-mir-1934, mmu-mir-7225, mmu-mir-7064, mmu-mir-1951, mmu-mir-7682, mmu-mir-6987, mmu-mir-186, mmu-mir-6947, mmu-mir-1291, mmu-mir-706,
mmu-mir-7069, mmu-mir-686, mmu-mir-1192, mmu-let-7d, mmu-mir-331, mmu-mir-30d, mmu-mir-7024, mmu-mir-3084-2, mmu-mir-6359, mmu-mir-6966, mmu-mir-7068, mmu-mir-6541, mmu-mir-1950, mmu-mir-1967, mmu-mir-7a-1, mmu-mir-3064, mmu-mir-6948, mmu-mir-3473e, mmu-mir-3069, mmu-mir-7002, mmu-mir-6992, mmu-mir-6986, mmu-mir-7670, mmu-mir-6984, mmu-mir-30e,
mmu-mir-7042, mmu-mir-7038, mmu-mir-7079, mmu-mir-7650, mmu-mir-6902, mmu-mir-7030, mmu-mir-106b, mmu-mir-7646, mmu-mir-30c-1, mmu-mir-3057, mmu-mir-7663, mmu-mir-9769, mmu-mir-423, mmu-mir-8103, mmu-mir-7219, mmu-mir-3062, mmu-mir-6418, mmu-mir-3101, mmu-mir-7053, mmu-mir-7021, mmu-mir-5621, mmu-mir-1191a, mmu-mir-719, mmu-mir-148b, mmu-mir-5121,
mmu-mir-3618, mmu-mir-6921, mmu-mir-1955, mmu-mir-3066, mmu-mir-7037, mmu-mir-6935, mmu-mir-16-2, mmu-mir-3068, mmu-mir-7060, mmu-mir-301a, mmu-mir-1893, mmu-mir-671, mmu-mir-5619, mmu-mir-7028, mmu-mir-6912, mmu-mir-6929, mmu-mir-6900, mmu-mir-7059, mmu-mir-6951, mmu-mir-7008, mmu-mir-6967-2, mmu-mir-6967-1, mmu-mir-5122, mmu-mir-1306, mmu-mir-7026,
mmu-mir-7075, mmu-mir-7652, mmu-mir-698, mmu-mir-7061, mmu-mir-7052, mmu-let-7a-1, mmu-mir-6997, mmu-mir-709, mmu-mir-3091, mmu-mir-22, mmu-mir-5134, mmu-mir-7672, mmu-mir-6905, mmu-mir-6928, mmu-mir-7237, mmu-mir-7669, mmu-mir-6345, mmu-mir-1930, mmu-mir-320, mmu-mir-7029, mmu-mir-1198, mmu-mir-93, mmu-mir-7046, mmu-mir-1898, mmu-mir-6971,
mmu-mir-6955, mmu-mir-7003, mmu-mir-5622, mmu-let-7f-1, mmu-mir-7090, mmu-mir-3098, mmu-mir-7027, mmu-mir-1983, mmu-mir-103-1, mmu-mir-7654, mmu-mir-3061, mmu-mir-7020, mmu-mir-8093, mmu-mir-7081, mmu-mir-1960, mmu-mir-6979, mmu-mir-3473d, mmu-mir-7116, mmu-mir-6936, mmu-mir-6911, mmu-mir-693, mmu-mir-7036b, mmu-mir-6942, mmu-mir-1964, mmu-mir-7119,
mmu-mir-361, mmu-mir-345, mmu-mir-7661, mmu-mir-7667, mmu-mir-8098, mmu-mir-7049, mmu-mir-3084-1, mmu-mir-7054, mmu-mir-6399, mmu-mir-1958, mmu-mir-6996, mmu-mir-7033, mmu-mir-6907, mmu-mir-207, mmu-mir-343, mmu-mir-6931, mmu-mir-6958, mmu-mir-3077, mmu-mir-15b, mmu-mir-6960, mmu-mir-32, mmu-mir-5100, mmu-mir-7082, mmu-mir-7036a, mmu-mir-7674,
mmu-mir-664, mmu-mir-103-2, mmu-mir-3094, mmu-mir-697, mmu-mir-3535, mmu-mir-185, mmu-mir-3569, mmu-mir-6371, mmu-mir-8094, mmu-mir-8114, mmu-mir-6910, mmu-mir-677, mmu-mir-142a, mmu-mir-7067, mmu-mir-5116, mmu-mir-6898, mmu-mir-6946, mmu-mir-8092, mmu-mir-25, mmu-mir-761, mmu-mir-6922, mmu-mir-7032, mmu-mir-3572, mmu-mir-6970, mmu-mir-101b,
mmu-mir-5125, mmu-mir-6954, mmu-mir-21a, mmu-mir-7084, mmu-mir-6899, mmu-mir-6998, mmu-mir-6952, mmu-mir-6897, mmu-mir-7675, mmu-mir-219b, mmu-mir-7578, mmu-mir-6975, mmu-mir-3473g, mmu-mir-7648, mmu-mir-6933, mmu-mir-6516, mmu-mir-7089

Transcription factor: Kat2a (K(lysine) acetyltransferase 2A)
